FOXA1 human tf ARCHS4 coexpression
Homo sapiens, Enrichr library ARCHS4 TFs Coexp

Set type: genes whose expression correlates most with the named gene across public RNA-seq samples
Resource: http://amp.pharm.mssm.edu/archs4

Genes (299):
ABCC5, ABHD2, ACACA, ACP3, ACTG1P14, AFF1, AGR2, AKT1, ALDH3B2, AMD1, ANXA9, AP1M2, APPBP2, AR, ARFGEF3, ARHGAP32, ARHGAP35, ARHGAP39, ARHGAP6, ARHGEF16, ARHGEF38, ATP2C2, BAIAP2, BAIAP2L1, BAMBI,
BCAM, BCAS3, BLTP2, BMP7, BRD2, BRIP1, C1orf116, C9orf152, CACNA1B, CACNA1H, CACNG4, CAMSAP3, CANT1, CASZ1, CBX4, CCDC17, CCDC78, CCDC85C, CDC42BPB, CDC42BPG, CDC50B, CDH1, CDKN1A, CDS1, CDYL2,
CELSR1, CEP170B, CERS2, CGN, CHD6, CHRNA2, CIMIP1, CLDN3, CLDN4, CLDN8, CLTC, CMTM4, CNOT12, CORO1B, CPT1A, CREB3L4, CSDE1, CTD-2313D3.1, CTNND1, CWH43, CXCL17, CYB561, DAG1, DCLRE1B, DDR1,
DIDO1, DKK1, DNAH5, DOP1B, EEF1A2, EHF, EIF4G1, ELF3, EPN3, EPS8L2, ERBB3, ERGIC1, ESR1, ESRP1, ESRP2, EVPL, FAM174B, FASN, FGFRL1, FKBP4, FLNB, FOLH1, FOXJ1, GALNT3, GATA3,
GDF15, GFRA1, GOLM1, GREB1, GRHL2, GSE1, GTF3C1, H1-0, H2AJ, HDLBP, HEATR6, HID1, HIPK1, HOMER2, HOXA13, HOXB13, HOXC11, HOXC13, HSPB1, IGF1R, IGSF3, IHH, IL17RC, INHBB, IQANK1,
IRS1, IRX3, IRX5, JPT2, JUP, KATNIP, KAZALD1, KCTD3, KDM2A, KIAA1217, KLK2, KLK4, KMT2D, KRT18, KRT19, KRT8, KRT80, LLGL2, LRATD2, LRRC26, LRRC46, MAL2, MAML3, MARK2, MAZ,
MCCC2, MEN1, MESP1, MLPH, MSX2, MTCO1P42, MUC1, MYO5C, MYO6, NCOA3, NDRG1, NET1, NETO1, NHERF1, NHERF2, NHSL3, NKX3-1, NPDC1, NUMA1, NWD1, OVOL1, PAK4, PARD6B, PAX9, PCNX3,
PIEZO1, PKP3, PLEKHF2, PLEKHS1, PLK2, PLXNB2, PMEPA1, PPP1R13B, PPP1R3D, PRAC1, PRLR, PRMT6, PROM2, PRRC2A, PRRC2B, PRSS22, PRUNE2, PSMD6, PTPRF, PURB, PYGO2, RAB1B, RAB25, RAD23B, RAI1,
RALGAPA2, RBBP8NL, RBM47, REPIN1, RERE, RGL2, RHOB, RHPN1, RHPN2, RIPK4, RP11-40A7.2, RP11-810K23.10, RPL18AP3, RPS6KB1, RSPH1, SACK1H, SAPCD2, SCYL1, SEC16A, SEMA3C, SH3GLB2, SH3RF1, SHROOM3, SIM2, SIPA1L3,
SLC22A23, SLC25A10, SLC26A1, SLC29A2, SLC39A6, SLC44A4, SLC45A3, SLC9A2, SMARCD2, SORD, SOWAHB, SPATA20, SPDEF, SPINT1, SPON2, SPTBN2, SPTSSB, SREBF1, SRMS, SSH3, ST14, STARD10, STC2, STEAP1, STEAP2,
SULF2, SYNGR2, SYT7, SYTL2, TACSTD2, TBC1D9B, TBX3, TDRD1, TFF1, THEM6, TJP3, TM7SF2, TMC4, TMED3, TMEM125, TMEM184A, TMEM64, TMPRSS2, TRAF4, TRGV9, TRIB1, TRIM37, TRPM8, TRPS1, TRPV6,
TRRAP, TSKU, TSPAN1, TSPAN13, TSPAN15, TTC39A, TTC6, TUBB4B, USP32, USP54, VANGL1, VAPB, VMP1, VWA2, WDR38, WWC1, XBP1, ZBTB42, ZBTB7B, ZG16B, ZNF217, ZNF385B, ZNF512B, ZNF664
